Hyperparathyroidism familial primary
Homo sapiens, Enrichr library Rare Diseases AutoRIF ARCHS4 Predictions

Set type: genes associated with a disease
Resource: https://amp.pharm.mssm.edu/geneshot/

Genes (200):
TSPAN4, ATP1A1, TNIP1, CAST, MGAT1, HM13, TMEM250, SEC61A1, ESRRA, PLXNB2, CAPN1, MYO1E, GNB2, INF2, AKT1S1, SHB, PNPLA6, ZDHHC5, BCL3, ADAM9, CAPN2, LIMA1, TNS3, TOM1, UBE3C,
LASP1, TFE3, GNG12, KIFC3, TPM4, ARFGEF2, VDR, RAD23B, LGALS1, PKM, HEXB, RAB7A, KIAA2013, PDXK, PLCB3, TNFRSF12A, ANXA5, CTSA, MYOF, LGALS3BP, INTS1, MYO1C, ANPEP, CENPB, MVP,
PI4K2A, TRIM25, SMG5, WDR1, ARHGEF11, SLC27A4, FCGRT, TPD52L2, BCAP31, COPG1, MMP14, CLTB, ANO6, PEPD, RAB35, ANXA11, SERINC2, PACSIN2, EIF4G1, RHOC, LAMP1, CD81, CORO1B, SURF4, ADRM1,
GIPC1, SUPT6H, FURIN, ACTN4, MOGS, GRN, HDLBP, CDC42EP1, TMED9, OGDH, RPN1, CANT1, ACTN1, AKT1, TLN1, TPCN1, NAGLU, NELFB, CD63, SLC36A1, OSGIN1, TMEM63B, CD151, CPTP, SCYL1,
CRTAP, TBC1D2, TICAM1, SPR, CTSD, MYH9, UPF1, SQSTM1, PLOD3, IRAK1, CERS2, CLUH, TMEM127, CYFIP1, NIBAN2, RAB5C, BLTP2, MYO1D, ABCD1, RAB1B, CEBPB, NBL1, S100A11, SZRD1, C11orf24,
IL13RA1, CCDC47, GRINA, FLII, TGOLN2, UBTD1, KDELR2, KIF1C, TAOK2, CLPTM1, GANAB, MGAT4B, TMEM54, LMNA, P4HB, UBE2Z, SDF4, GNA11, PLEKHM2, RNPEP, RPS6KA4, AP1B1, APH1A, HS1BP3, NUCB1,
SRXN1, ATP13A3, SLC38A10, CHMP4B, SBNO2, TBC1D9B, DNM2, PXDC1, NFE2L1, FAM120A, ADAM15, AGPAT3, SLC16A3, SQOR, STEAP3, KLF16, CTNNA1, SPSB1, VPS37C, SCAF1, TMBIM1, SNX9, RER1, RNH1, MAPKAPK2,
TNFRSF1A, PVR, ADIPOR2, LRRC59, OGFR, PC, CDC42BPB, LRP10, CHPF2, CTSZ, PPIF, SLC39A7, ATP8B1, ZFP91, NDST1, TRIP10, PPARD, ANKRD52, GNS, ACP2, CAPNS1, TRAM1, RXRA, SLC4A2, GBA1
